RTN4RL1 (Homo sapiens): relations recorded in MSigDB transcription factor motif sets

RTN4RL1 has its expression controlled by ATP12A; LHX3; MEF2A; MSX1; PAX6; PITX2; POU1F1; POU6F1; RUNX1; VSX1; ZHX2.